Organism: Canis lupus familiaris
Source: Gene Ontology annotations
Aspect: molecular function
Evidence codes: IEA electronic annotation

Genes annotated directly (1):
- GSKIP (GSK3B interacting protein): enables, IEA

Further genes annotated to more specific terms (210):
RGCC, CCNK, LTF, CCNE1, CCNP, A0A8I3NLZ1, CCNG2, CEP43, AFAP1L2, CD40LG, CCNO, PRKAR2B, SOCS6, SAP30BP, NOLC1, SOCS7, CDKN2B, ETAA1, A0A8I3RX24, STRADB, LOC102156800, CD24, CISH, GPRC5A, CCNQ,
CCNB2, GPRC5D, RASIP1, WDR91, MLST8, MTCP1, HEXIM2, CCNG1, CSNK2B, RAD50, CCNL1, KIDINS220, SPRED2, MAP2K1, ABI1, A0A8I3N6F7, FAM20A, TCL1B, GCKR, CNPPD1, PRKCD, PIK3R1, ALS2, GRM5, SOCS5,
PIK3R6, HBEGF, TAB1, AGRN, CCNT2, MBIP, TCL1A, GPRC5C, RANBP2, SH3BP5L, SPRY1, MAP3K13, PREX1, CCND1, MOB1B, PKIA, RICTOR, PRKAR1B, RPLP1, IBTK, SAV1, IGF2, MOB3B, CCDC88A, CCNC,
RPTOR, CIT, SPRY2, PRKAR2A, GREM1, DUS2, CDKN1A, SPDYA, LRP6, EGFR, RAC2, CAMK2N2, ANKLE2, CCNJ, INKA2, AXIN1, WNK1, MAP3K20, A0A8I3SAH2, MNAT1, WNT11, CDK5R1, ALKAL1, A0A8I3RUN5, CCNL2,
DAZAP2, CNOT12, IQGAP1, SOCS4, TRIM27, LOC119867150, NGF, PTPRB, FERMT2, A0A8I3NZG6, TGFB1, ANGPT4, SH3BP5, DGKQ, SPRY4, IRS2, PIK3IP1, CAMK2N1, WDR81, TRIB3, EGF, TPX2, LOC611691, CCNB1, QARS1,
GHRL, ABL1, A0A8I3NRG8, CDC37, ALKAL2, RAB29, PIK3R2, SMCR8, A0A8I3Q225, ATAD3A, CCNE2, CCNA2, LOC100856339, CASP3, GPRC5B, CDKN2D, CAB39L, PRKAG1, INCA1, PPP2R5A, CKS2, DELE1, STK11, PARP6, BCL10,
CDKN1B, MALT1, A0A8I3PB01, CCNY, CCNT1, NEK9, SPRY3, A0A8I3MVX6, PTPRC, A0A8I3NKA2, CKS1B, LOC487020, SOCS3, PIK3R5, CCNF, RAB13, CCND3, CDKN1C, CCNB3, RHOH, MT-III, ALK, HSPA5, NCK1, EREG,
TTN, PRKAR1A, ANKRD54, SOCS2, APC, TOPBP1, STRADA, TOM1L1, CCNH, CAB39, CDKN2C, PRKAG2, PRKAG3, EPO, MAP2K2, DBF4B, GCN1, CAV1, MACROH2A1, INKA1, A0A8I3NMS6, NRG1, PRKRIP1, ATG14, CCNYL1,
ERBB3, PPEF2, DAXX, PARP16, SPRED1, MOB1A, MOB3A, TGFBR2, CCNA1, MAPRE3

GO term: kinase regulator activity
Modulates the activity of a kinase, an enzyme which catalyzes of the transfer of a phosphate group, usually from ATP, to a substrate molecule.
Identifier: GO:0019207
Parent terms: is a enzyme regulator activity
Child terms with annotated genes: kinase activator activity (99); kinase inhibitor activity (55); protein kinase regulator activity (184); phosphatidylinositol 3-kinase regulator activity (6); 1-phosphatidylinositol-3-kinase regulator activity (13)
